phosphoprotein binding
Escherichia coli K-12, Gene Ontology annotations

Binding to a phosphorylated protein.

Identifier: GO:0051219
Synonyms: phosphorylated protein binding
Parent terms: is a protein binding
Aspect: molecular function
Evidence codes: IPI physical interaction

Genes annotated directly (1):
- cheZ (chemotaxis protein CheZ): enables, IPI with EcoCyc:PHOSPHO-CHEY PMID:8305438
